Disease: cataract
Species: Rattus norvegicus
Database: Rat Genome Database disease ontology annotations
Description: A lens disease characterized by clouding of the lens inside the eye which leads to a decrease in vision.
Identifier: DOID:83
Synonyms: cataracts; Lens Opacification; lens opacities; lens opacity; membranous cataract; membranous cataracts
Parent terms: is a monogenic disease; is a lens disease
Child terms with annotated genes: Kahrizi syndrome (1); Warburg micro syndrome (4); Vici syndrome (1); Nance-Horan syndrome (1); hypomyelinating leukodystrophy 5 (3); CASGID syndrome (1); cataract 49 (1); cataract 50 with or without glaucoma (1); ITM2B-related cerebral amyloid angiopathy 2 (1); neurodevelopmental disorder with cataracts, poor growth, and dysmorphic facies (1); cataract 47 (1); cataract 48 (1); foveal hypoplasia 1 (1); aniridia 1 (3); adult-onset myofibrillar myopathy 2A (1); Sengers syndrome (3); PHARC syndrome (1); Marinesco-Sjogren syndrome (2); congenital muscular dystrophy with cataracts and intellectual disability (1); cerebrooculofacioskeletal syndrome 2 (1); cerebrooculofacioskeletal syndrome 4 (1); neurodevelopmental disorder with microcephaly, cataracts, and renal abnormalities (1); 3-methylglutaconic aciduria type 7 (2); cataract 6 multiple types (1); cataract 34 multiple types (1); cataract 1 multiple types (2); cataract 27 (2); cataract 4 multiple types (1); cataract 2 multiple types (2); cataract 39 multiple types (1); cataract 42 (1); cataract 18 (1); cataract 12 multiple types (1); cataract 20 multiple types (2); cataract 41 (1); cataract 13 with adult i phenotype (2); cataract 46 juvenile-onset (1); cataract 38 (1); cataract 36 (1); cataract 30 (1); cataract 11 multiple types (2); cataract 16 multiple types (1); cataract 15 multiple types (1); cataract 14 multiple types (1); cataract 5 multiple types (3); cataract 21 multiple types (1); cataract 10 multiple types (1); cataract 43 (1); cataract 7 (2); cataract 45 (1); cataract 19 multiple types (1); cataract 33 (2); cataract 31 multiple types (1); cataract 9 multiple types (2); cataract 44 (1); cataract 22 multiple types (1); cataract 3 multiple types (1); cataract 17 multiple types (1); cataract 23 (1); cataract 40 (1)
Evidence codes: IAGP association of genotype and phenotype; IDA direct assay; IEP expression pattern; IMP mutant phenotype; ISO sequence orthology; ISS sequence or structural similarity; TAS traceable author statement

Genes annotated directly (149):
- Galk1 (galactokinase 1): ISO from CTD PMID:7670469; ISO PMID:7670469
- Mmachc (metabolism of cobalamin associated C): ISO from ClinVar PMID:19370762
- Gfer (growth factor, augmenter of liver regeneration): ISO from ClinVar PMID:28492532
- Ildr1 (immunoglobulin-like domain containing receptor 1): ISO from ClinVar PMID:24033266
- Brca2m1Uwm: IMP PMID:16964288
- Gja8 (gap junction protein, alpha 8): IAGP PMID:12356818; IAGP PMID:18470322; ISO from ClinVar PMID:21779674; 1 more
- Sil1 (SIL1 nucleotide exchange factor): ISO from ClinVar PMID:32581362
- Casp9 (caspase 9): treatment, IEP PMID:23508955
- Wfs1<em1Ptsn>: onset, IMP PMID:28860598
- Pex7 (peroxisomal biogenesis factor 7): ISO from ClinVar PMID:25741868
- Casp3 (caspase 3): treatment, IEP PMID:23508955
- P3h2 (prolyl 3-hydroxylase 2): ISO from ClinVar PMID:24172257
- Cryaa (crystallin, alpha A): IDA PMID:15042443; IEP PMID:1424724; IEP PMID:19120020; 2 more
- Vldlr (very low density lipoprotein receptor): ISO from ClinVar PMID:25741868
- Rab3gap1 (RAB3 GTPase activating protein catalytic subunit 1): ISO from ClinVar PMID:25741868
- Ifng (interferon gamma): ISO PMID:8188461
- Xylt2 (xylosyltransferase 2): ISO from ClinVar PMID:26027496
- Slc2a1 (solute carrier family 2 member 1): ISO PMID:11222509
- Ddx3x (DEAD-box helicase 3, X-linked): ISO from ClinVar PMID:25741868
- Gfap (glial fibrillary acidic protein): ISO from ClinVar PMID:25741868
- Crybb1 (crystallin, beta B1): ISO from CTD PMID:12360425; ISO PMID:12360425
- Bcor (BCL6 co-repressor): ISO from ClinVar; ISO PMID:15004558
- Gstt1 (glutathione S-transferase theta 1): susceptibility, ISO PMID:20335620
- Fdft1 (farnesyl diphosphate farnesyl transferase 1): IAGP PMID:16440058
- Cdkn1b (cyclin-dependent kinase inhibitor 1B): IAGP PMID:12036912; IAGP PMID:17030811; IMP PMID:30893315
- Rhoa (ras homolog family member A): ISO from ClinVar PMID:25741868
- Cdkn1b<em4Musc>: IMP PMID:30893315
- Myh9 (myosin, heavy chain 9): ISO from ClinVar PMID:11023810
- Ube3b (ubiquitin protein ligase E3B): ISO from ClinVar PMID:25741868
- Epm2a (EPM2A glucan phosphatase, laforin): ISO from ClinVar PMID:25741868
- Hsf4 (heat shock transcription factor 4): ISO PMID:12089525
- Crygd (crystallin, gamma D): TAS PMID:7849105; ISO from CTD PMID:30242128
- Nmnat1 (nicotinamide nucleotide adenylyltransferase 1): ISO from ClinVar PMID:20301475
- Fgf2 (fibroblast growth factor 2): ISO PMID:19491954
- Col5a1 (collagen type V alpha 1 chain): ISO from ClinVar PMID:25741868
- Col18a1 (collagen type XVIII alpha 1 chain): ISO from ClinVar PMID:12415512
- Med27 (mediator complex subunit 27): ISO from ClinVar PMID:25741868
- Lss (lanosterol synthase): ISO PMID:26200341; ISS from MouseDO
- Col2a1 (collagen type II alpha 1 chain): ISO from ClinVar PMID:20179744; ISO from CTD PMID:8317498
- Mmp3 (matrix metallopeptidase 3): ISO PMID:17062942
- Gpx1 (glutathione peroxidase 1): IDA PMID:23194826
- Ep300 (EP300 lysine acetyltransferase): ISO from ClinVar PMID:25741868
- Inpp5k (inositol polyphosphate-5-phosphatase K): ISO from ClinVar PMID:25741868
- Morc2 (MORC family CW-type zinc finger 2): ISO from ClinVar PMID:25741868
- Cryba2 (crystallin, beta A2): ISO from ClinVar PMID:25741868
- Cdkn1b<we>: IAGP PMID:12036912; IAGP PMID:17030811
- Gata6 (GATA binding protein 6): ISO from ClinVar PMID:25741868
- Chrna3 (cholinergic receptor nicotinic alpha 3 subunit): ISO from ClinVar PMID:25741868
- Cth (cystathionine gamma-lyase): IDA PMID:15683713
- Rag1 (recombination activating 1): ISO from ClinVar PMID:11133745
- Vps4a (vacuolar protein sorting 4 homolog A): ISO from ClinVar PMID:25741868
- Cryba1<Nuc1Dbsa>: IMP PMID:15721615; IMP PMID:17931883
- Atp2b1 (ATPase plasma membrane Ca2+ transporting 1): ISO from CTD PMID:15003327
- Crygs (crystallin, gamma S): ISO from CTD PMID:16141006; ISO from ClinVar PMID:25741868
- Ntrk1 (neurotrophic receptor tyrosine kinase 1): ISO from ClinVar PMID:10982191
- Kif1a (kinesin family member 1A): ISO from ClinVar PMID:25741868
- Atm (ATM serine/threonine kinase): ISO from CTD PMID:16799786
- Atad3a (ATPase family, AAA domain containing 3A): ISO from ClinVar PMID:25741868
- Aldh3a1 (aldehyde dehydrogenase 3 family, member A1): ISO from CTD PMID:28038895
- Adam10 (ADAM metallopeptidase domain 10): IEP PMID:23941810
- Notch1 (notch receptor 1): ISO from ClinVar PMID:25741868
- Aff4 (ALF transcription elongation factor 4): ISO from ClinVar PMID:25730767
- Ndrg2 (NDRG family member 2): ISO from CTD PMID:22043305
- Crybb2 (crystallin, beta B2): ISO PMID:11424921 | susceptibility, ISO PMID:9158139
- Trpv4 (transient receptor potential cation channel, subfamily V, member 4): ISO from ClinVar PMID:25741868
- Wfs1 (wolframin ER transmembrane glycoprotein): ISO from ClinVar PMID:11244483 | onset, IMP PMID:28860598
- G6pd (glucose-6-phosphate dehydrogenase): treatment, IDA PMID:24886740
- Cdkn1b<em1Musc>: IMP PMID:30893315
- Vim (vimentin): ISO from CTD PMID:19126778
- Ercc2 (ERCC excision repair 2, TFIIH core complex helicase subunit): ISO PMID:25951169
- Mir221 (microRNA 221): ISO from CTD PMID:30926320
- Pten (phosphatase and tensin homolog): ISO PMID:24270425
- Rho (rhodopsin): ISO from ClinVar PMID:10967073
- Mthfr (methylenetetrahydrofolate reductase): susceptibility, ISO PMID:16310481
- Dync1h1 (dynein cytoplasmic 1 heavy chain 1): ISO from ClinVar PMID:18466635
- Slc33a1 (solute carrier family 33 member 1): ISO from CTD PMID:22243965
- Col4a1 (collagen type IV alpha 1 chain): ISO from ClinVar PMID:16598045
- Il18 (interleukin 18): IEP PMID:18006521; IEP PMID:21591858
- Clock (clock circadian regulator): ISO PMID:21149897
- Tdrd7 (tudor domain containing 7): ISO from ClinVar; ISO from CTD PMID:21436445
- Galt<em3Mcwi>: IMP PMID:31845342
- Alms1 (ALMS1, centrosome and basal body associated protein): ISO from ClinVar PMID:17594715
- Maf (MAF bZIP transcription factor): ISO PMID:11772997; ISO PMID:17374726; ISO PMID:24664492
- Cyp27b1 (cytochrome P450, family 27, subfamily b, polypeptide 1): ISO from ClinVar PMID:25741868
- Cryab (crystallin, alpha B): IEP PMID:19120020; ISO from CTD PMID:11577372
- Pitx2 (paired-like homeodomain 2): ISO from ClinVar PMID:15378534
- Anxa1 (annexin A1): IEP PMID:1385581; ISO PMID:19003866
- Syn1 (synapsin I): ISO from ClinVar PMID:15071120
- Gja3 (gap junction protein, alpha 3): IAGP PMID:16271086; ISO from ClinVar PMID:25741868
- Slc9a1 (solute carrier family 9 member A1): IMP PMID:22407349
- Sod1 (superoxide dismutase 1): ISO PMID:16254550; ISO PMID:19324844; ISO PMID:23970468 | susceptibility, ISO PMID:21921984
- Wrn (WRN RecQ like helicase): ISO from ClinVar PMID:20443122
- Slc7a8 (solute carrier family 7 member 8): ISO from ClinVar PMID:25741868
- Mip (major intrinsic protein of lens fiber): ISO from CTD PMID:10802646; ISO PMID:10802646
- Tp53 (tumor protein p53): ISO PMID:21504908
- Lim2 (lens intrinsic membrane protein 2): ISO from CTD PMID:11917274; ISO from ClinVar PMID:25741868; ISS from MouseDO | onset, ISO PMID:11917274
- Map2k1 (mitogen activated protein kinase kinase 1): IMP PMID:11222509
- Pitx3 (paired-like homeodomain 3): ISO PMID:15665340; ISO from CTD PMID:16565358
- Fam177a1 (family with sequence similarity 177, member A1): ISO from ClinVar PMID:25741868
- Cacna1s (calcium voltage-gated channel subunit alpha1 S): ISO from ClinVar PMID:25741868
- Col11a1 (collagen type XI alpha 1 chain): ISO from ClinVar PMID:10486316
- Xdh (xanthine dehydrogenase): treatment, IEP PMID:25860848
- Kif11 (kinesin family member 11): ISO from ClinVar PMID:25741868
- Mmaa (metabolism of cobalamin associated A): ISO from ClinVar PMID:25741868
- Tgfbi (transforming growth factor, beta induced): ISO from ClinVar PMID:11923233
- Galt (galactose-1-phosphate uridylyltransferase): IMP PMID:31845342 | ameliorates, ISO PMID:34964137
- Ogg1 (8-oxoguanine DNA glycosylase): susceptibility, ISO PMID:22306120
- Lig3 (DNA ligase 3): ISO from ClinVar PMID:25741868
- Kras (KRAS proto-oncogene, GTPase): ISO from ClinVar PMID:25741868
- Acvr1 (activin A receptor type 1): ISO PMID:21504908
- Ctdp1 (CTD phosphatase subunit 1): ISO from ClinVar PMID:14517542
- Ocrl (OCRL, inositol polyphosphate-5-phosphatase): ISO from ClinVar PMID:21031565
- Ccl11 (C-C motif chemokine ligand 11): IEP PMID:23049540
- Akr1b1 (aldo-keto reductase family 1 member B1): IDA PMID:17444799; ISO from CTD PMID:21329682; ISO PMID:21329682 | susceptibility, ISO PMID:24360973 | treatment, IMP PMID:18452283
- Brca2 (BRCA2, DNA repair associated): IAGP PMID:16964288; IMP PMID:16964288
- Gja8<m1Cub>: IAGP PMID:18470322
- Cck (cholecystokinin): IDA PMID:16989746
- Crygc (crystallin, gamma C): ISO from CTD PMID:10914683 | susceptibility, ISO PMID:10521291
- Pon1 (paraoxonase 1): ISO PMID:19439227
- Bfsp2 (beaded filament structural protein 2): ISO from ClinVar | susceptibility, ISO PMID:10729115
- Fdxr (ferredoxin reductase): ISO from ClinVar PMID:25741868
- Dmd (dystrophin): ISO from ClinVar PMID:25741868 | disease progression, ISO PMID:25489223
- Gja8<m1Cas>: IAGP PMID:12356818
- Fas (Fas cell surface death receptor): ISO PMID:12658358; ISO from ClinVar PMID:28492532
- Klhl15 (kelch-like family member 15): ISO from ClinVar PMID:25741868
- Cat (catalase): ISO PMID:15295623 | treatment, IEP PMID:21635889
- Cryba4 (crystallin, beta A4): IEP PMID:10726880
- Cryba1 (crystallin, beta A1): IMP PMID:15721615; IMP PMID:17931883; ISO from ClinVar PMID:11006214; 4 more
- Nhlrc1 (NHL repeat containing E3 ubiquitin protein ligase 1): ISO from ClinVar PMID:12958597
- Gsr (glutathione-disulfide reductase): ISO PMID:947404 | treatment, IDA PMID:24530554
- Pax6 (paired box 6): ISO PMID:10954416; ISO from ClinVar PMID:12634864; ISO PMID:15161862; 2 more
- Fbn1 (fibrillin 1): ISO from ClinVar PMID:10533071
- Gemin4 (gem (nuclear organelle) associated protein 4): ISO from ClinVar PMID:25741868
- Nfe2l2 (NFE2 like bZIP transcription factor 2): disease progression, ISO PMID:20064547
- Nup188 (nucleoporin 188): ISO from ClinVar PMID:25741868
- Gstm1 (glutathione S-transferase mu 1): susceptibility, ISO PMID:7781744
- B2m (beta-2 microglobulin): ISO PMID:12567748
- Mvk (mevalonate kinase): ISO from ClinVar PMID:10369261
- Gcnt2 (glucosaminyl (N-acetyl) transferase 2): ISO PMID:15161861
- Ercc6 (ERCC excision repair 6, chromatin remodeling factor): ISO from CTD PMID:18628313; ISO from ClinVar PMID:18628313
- Xrcc1 (X-ray repair cross complementing 1): ISO PMID:18334943
- Aldh18a1 (aldehyde dehydrogenase 18 family, member A1): ISO from ClinVar PMID:25741868; ISO PMID:26320891
- Nlrp3 (NLR family, pyrin domain containing 3): ISO from ClinVar PMID:11992256
- Nr3c1 (nuclear receptor subfamily 3, group C, member 1): IMP PMID:12714641
- Sars2 (seryl-tRNA synthetase 2, mitochondrial): ISO from ClinVar PMID:17576681
- Slc19a2 (solute carrier family 19 member 2): ISO from ClinVar PMID:19643445
- Slc2a3 (solute carrier family 2 member 3): IEP PMID:12882795
- Slc4a4 (solute carrier family 4 member 4): ISO from CTD PMID:18614622
- Taldo1 (transaldolase 1): ISO from ClinVar PMID:25741868

Genes annotated directly: ISO from ClinVar (12):
Scaper, Crybb3, Slc35a2, Fat4, Nfia, Chd7, Pex11b, Col1a2, Prps1, Elovl4, Ankrd11, Snrnp200

Genes annotated directly: ISS from MouseDO (7):
Gclc Dnase2b Trpm3 Cryga Sord Vps13b Pank4

Shown not to apply (3):
- Cat : no association, ISO PMID:11408722
- Gstm1 : no association, ISO PMID:8631631
- Gstt1 : no association, ISO PMID:22876127

Further genes annotated to more specific terms (77):
- Supt7l (SPT7 like, STAGA complex subunit gamma)
- Hdlbp (high density lipoprotein binding protein)
- Rab3gap2 (RAB3 GTPase activating non-catalytic protein subunit 2)
- Far1 (fatty acyl CoA reductase 1)
- Por (cytochrome p450 oxidoreductase)
- Msmo1 (methylsterol monooxygenase 1)
- Jam3 (junctional adhesion molecule 3)
- Hspa1b (heat shock protein family A (Hsp70) member 1B)
- Nat2 (N-acetyltransferase 2)
- Foxe3 (forkhead box E3)
- Ftl1 (ferritin light chain 1)
- Mt2 (metallothionein 2)
- Clpb (ClpB family mitochondrial disaggregase)
- Arhgap5 (Rho GTPase activating protein 5)
- Chmp4b (charged multivesicular body protein 4B)
- Unc45b (unc-45 myosin chaperone B)
- Opa3 (outer mitochondrial membrane lipid metabolism regulator OPA3)
- Nhs (NHS actin remodeling regulator)
- Rab18 (RAB18, member RAS oncogene family)
- Slc39a13 (solute carrier family 39 member 13)
- Wt1 (WT1 transcription factor)
- Arl2 (ARF like GTPase 2)
- Mir184 (microRNA 184)
- Hpcal1 (hippocalcin-like 1)
- Smad4 (SMAD family member 4)
- Sod2 (superoxide dismutase 2)
- Igsf10 (immunoglobulin superfamily, member 10)
- Hycc1 (hyccin PI4KA lipid kinase complex subunit 1)
- Bfsp1 (beaded filament structural protein 1)
- Hspa1a (heat shock protein family A (Hsp70) member 1A)
- Sirt1 (sirtuin 1)
- Abhd12 (abhydrolase domain containing 12, lysophospholipase)
- Dkc1 (dyskerin pseudouridine synthase 1)
- Esr1 (estrogen receptor 1)
- Tubb3 (tubulin, beta 3 class III)
- Kcna4 (potassium voltage-gated channel subfamily A member 4)
- Arv1 (ARV1 fatty acid homeostasis modulator)
- Lemd2 (LEM domain nuclear envelope protein 2)
- Sipa1l3 (signal-induced proliferation-associated 1 like 3)
- Crygb (crystallin, gamma B)
- Six6 (SIX homeobox 6)
- Psmc3 (proteasome 26S subunit, ATPase 3)
- Fgfr1 (Fibroblast growth factor receptor 1)
- Fyco1 (FYVE and coiled-coil domain autophagy adaptor 1)
- Ryr1 (ryanodine receptor 1)
- Ghr (growth hormone receptor)
- Tbc1d20 (TBC1 domain family, member 20)
- Fezf2 (Fez family zinc finger 2)
- Gls (glutaminase)
- Gbf1 (golgi brefeldin A resistant guanine nucleotide exchange factor 1)
- Elp4 (elongator acetyltransferase complex subunit 4)
- Nacc1 (nucleus accumbens associated 1)
- Agk (acylglycerol kinase)
- Ercc1 (ERCC excision repair 1, endonuclease non-catalytic subunit)
- Stag3 (STAG3 cohesin complex component)
- Rdh11 (retinol dehydrogenase 11)
- Srd5a3 (steroid 5 alpha-reductase 3)
- Mir204 (microRNA 204)
- Epha2 (Eph receptor A2)
- Nol3 (nucleolar protein 3)
- Iars2 (isoleucyl-tRNA synthetase 2, mitochondrial)
- Fto (FTO, alpha-ketoglutarate dependent dioxygenase)
- Eif2a (eukaryotic translation initiation factor 2A)
- Itm2b (integral membrane protein 2B)
- Pik3c2a (phosphatidylinositol-4-phosphate 3-kinase, catalytic subunit type 2 alpha)
- Klb (klotho beta)
- Epg5 (ectopic P-granules 5 autophagy tethering factor)
- Ints1 (integrator complex subunit 1)
- Arhgap35 (Rho GTPase activating protein 35)
- Eya1 (EYA transcriptional coactivator and phosphatase 1)
- Vsx2 (visual system homeobox 2)
- Dnmbp (dynamin binding protein)
- Cav1 (caveolin 1)
- Gstp1 (glutathione S-transferase pi 1)
- Copb1 (coat protein complex I subunit beta 1)
- Slc16a12 (solute carrier family 16, member 12)
- Tkfc (triokinase and FMN cyclase)
